# no pharynx WBPhenotype:0001646

Organism: Caenorhabditis elegans
Source: WormEnrichr library Phenotypes WormBase 2018
Set type: genes associated with a phenotype

Genes (17):
glp-1, htz-1, hut-1, lit-1, med-1, med-2, mex-1, mom-2, mys-1, pal-1, pha-4, pie-1, pop-1, skn-1, spn-4, ssl-1, wrm-1
